Gene list: Abnormal Maxillary Prominence Morphology MP:0010940
Species: Mus musculus
Database: Enrichr library MGI Mammalian Phenotype Level 4 2024
Set type: genes associated with a phenotype
Resource: http://www.informatics.jax.org/

Genes (11):
- Otx2 (orthodenticle homeobox 2)
- Tfap2a (transcription factor AP-2, alpha)
- Ctnnb1 (catenin beta 1)
- Rdh10 (retinol dehydrogenase 10 (all-trans))
- Tcof1 (treacle ribosome biogenesis factor 1)
- Ptch1 (patched 1)
- Hhat (hedgehog acyltransferase)
- Sp8 (trans-acting transcription factor 8)
- Mthfd1l (methylenetetrahydrofolate dehydrogenase (NADP+ dependent) 1-like)
- Aldh1a2 (aldehyde dehydrogenase family 1, subfamily A2)
- Dync2i1 (dynein 2 intermediate chain 1)
